# Thyroid cancer

Organism: Homo sapiens
Source: Enrichr library PheWeb 2019
Set type: genes mapped to variants associated with a trait
Resource: http://pheweb.sph.umich.edu/

Genes (39):
- ADAMTS8 (ADAM metallopeptidase with thrombospondin type 1 motif 8)
- ADGRA3 (adhesion G protein-coupled receptor A3)
- ADGRL3 (adhesion G protein-coupled receptor L3)
- C10orf126 (chromosome 10 open reading frame 126)
- C1QBP (complement C1q binding protein)
- CDH2 (cadherin 2)
- CDH8 (cadherin 8)
- CPA2 (carboxypeptidase A2)
- FMR1 (fragile X messenger ribonucleoprotein 1)
- FOXE1 (forkhead box E1)
- FRMD1 (FERM domain containing 1)
- H3-5 (H3.5 histone)
- KCNIP4 (potassium voltage-gated channel interacting protein 4)
- LHFPL3 (LHFPL tetraspan subfamily member 3)
- MBL2 (mannose binding lectin 2)
- MED27 (mediator complex subunit 27)
- MYBBP1A (MYB binding protein 1a)
- NRG1 (neuregulin 1)
- PCSK5 (proprotein convertase subtilisin/kexin type 5)
- PKHD1 (PKHD1 ciliary IPT domain containing fibrocystin/polyductin)
- PRKCA (protein kinase C alpha)
- PTPRD (protein tyrosine phosphatase receptor type D)
- RBFOX1 (RNA binding fox-1 homolog 1)
- RPAIN (RPA interacting protein)
- SCNN1B (sodium channel epithelial 1 subunit beta)
- SH2D1A (SH2 domain containing 1A)
- SLITRK2 (SLIT and NTRK like family member 2)
- SPNS2 (SPNS lysolipid transporter 2, sphingosine-1-phosphate)
- STAG2 (STAG2 cohesin complex component)
- TBX3 (T-box transcription factor 3)
- TERT (telomerase reverse transcriptase)
- TGFB1 (transforming growth factor beta 1)
- TMEM132C (transmembrane protein 132C)
- TRIML1 (tripartite motif family like 1)
- TSPAN9 (tetraspanin 9)
- XPA (XPA, DNA damage recognition and repair factor)
- ZBTB44 (zinc finger and BTB domain containing 44)
- ZNF486 (zinc finger protein 486)
- ZNF648 (zinc finger protein 648)
